Lymph Node-classical Monocyte
Homo sapiens, Enrichr library Tabula Sapiens

Set type: marker genes of a cell type
Resource: https://tabula-sapiens-portal.ds.czbiohub.org/

Genes (100):
AIF1, AREG, ATP5F1E, B2M, C5AR1, CD74, CEBPB, CEBPD, CST3, CTSS, CXCL8, EEF1A1, EIF1, EREG, FAU, FCER1G, FCN1, FOS, FTH1, FTL, GAPDH, GPX1, H3-3A, HLA-A, HLA-B,
HLA-DRA, HSP90AA1, IL1B, LYZ, MCL1, MNDA, MT-ATP6, MT-CO1, MT-CO2, MT-CO3, MT-CYB, MT-ND1, MT-ND2, MT-ND3, MT-ND4, MT-ND5, NAMPT, NFKBIA, NFKBIZ, OAZ1, PABPC1, PLAUR, PNRC1, PTMA, RGS2,
RPL11, RPL12, RPL13A, RPL18A, RPL19, RPL28, RPL30, RPL32, RPL34, RPL35A, RPL37, RPL37A, RPL39, RPL41, RPLP1, RPLP2, RPS11, RPS13, RPS14, RPS15A, RPS16, RPS18, RPS2, RPS23, RPS24,
RPS27, RPS28, RPS29, RPS4X, RPS8, RPS9, S100A11, S100A4, S100A6, S100A8, S100A9, SERF2, SH3BGRL3, SOD2, SRGN, THBS1, TMSB10, TMSB4X, TNFAIP3, TPT1, TYROBP, UBA52, VCAN, VIM, ZFP36
